Organism: Homo sapiens
Source: miEAA, GO Annotations indirect mature

microRNAs (127):
- hsa-let-7a-2-3p
- hsa-let-7g-3p
- hsa-miR-106a-5p
- hsa-miR-106b-5p
- hsa-miR-1179
- hsa-miR-1199-5p
- hsa-miR-1208
- hsa-miR-125a-3p
- hsa-miR-125b-1-3p
- hsa-miR-126-3p
- hsa-miR-1260a
- hsa-miR-1260b
- hsa-miR-1265
- hsa-miR-1277-5p
- hsa-miR-128-3p
- hsa-miR-1304-3p
- hsa-miR-130a-3p
- hsa-miR-130b-3p
- hsa-miR-1470
- hsa-miR-148a-3p
- hsa-miR-148b-3p
- hsa-miR-16-5p
- hsa-miR-17-5p
- hsa-miR-188-3p
- hsa-miR-190a-3p
- hsa-miR-192-5p
- hsa-miR-193b-3p
- hsa-miR-203a-3p
- hsa-miR-20a-5p
- hsa-miR-20b-5p
- hsa-miR-2116-3p
- hsa-miR-215-5p
- hsa-miR-221-5p
- hsa-miR-222-5p
- hsa-miR-223-5p
- hsa-miR-297
- hsa-miR-301a-3p
- hsa-miR-301b-3p
- hsa-miR-302a-5p
- hsa-miR-3156-3p
- hsa-miR-3160-5p
- hsa-miR-3180-5p
- hsa-miR-3184-3p
- hsa-miR-34c-3p
- hsa-miR-3614-3p
- hsa-miR-3666
- hsa-miR-3680-5p
- hsa-miR-3691-3p
- hsa-miR-382-5p
- hsa-miR-3924
- hsa-miR-409-3p
- hsa-miR-4257
- hsa-miR-4267
- hsa-miR-4295
- hsa-miR-4297
- hsa-miR-4303
- hsa-miR-431-5p
- hsa-miR-4469
- hsa-miR-4477a
- hsa-miR-454-3p
- hsa-miR-4667-3p
- hsa-miR-4691-5p
- hsa-miR-4719
- hsa-miR-4762-3p
- hsa-miR-4766-5p
- hsa-miR-4768-5p
- hsa-miR-4769-3p
- hsa-miR-4798-3p
- hsa-miR-483-3p
- hsa-miR-490-3p
- hsa-miR-495-3p
- hsa-miR-495-5p
- hsa-miR-500a-3p
- hsa-miR-500a-5p
- hsa-miR-501-5p
- hsa-miR-5011-5p
- hsa-miR-506-5p
- hsa-miR-511-3p
- hsa-miR-5196-3p
- hsa-miR-519a-3p
- hsa-miR-519b-3p
- hsa-miR-519c-3p
- hsa-miR-519d-3p
- hsa-miR-519d-5p
- hsa-miR-520a-5p
- hsa-miR-520g-3p
- hsa-miR-520h
- hsa-miR-525-5p
- hsa-miR-526b-3p
- hsa-miR-532-3p
- hsa-miR-548aj-5p
- hsa-miR-548f-5p
- hsa-miR-548g-5p
- hsa-miR-548x-5p
- hsa-miR-5580-3p
- hsa-miR-5581-5p
- hsa-miR-567
- hsa-miR-5680
- hsa-miR-5688
- hsa-miR-5699-5p
- hsa-miR-584-5p
- hsa-miR-615-3p
- hsa-miR-6502-3p
- hsa-miR-6515-3p
- hsa-miR-670-3p
- hsa-miR-6749-3p
- hsa-miR-6751-3p
- hsa-miR-6755-3p
- hsa-miR-6760-3p
- hsa-miR-6792-3p
- hsa-miR-6795-3p
- hsa-miR-6807-5p
- hsa-miR-6817-3p
- hsa-miR-6833-3p
- hsa-miR-6849-3p
- hsa-miR-6858-3p
- hsa-miR-6867-5p
- hsa-miR-6868-5p
- hsa-miR-6873-3p
- hsa-miR-6887-3p
- hsa-miR-7-1-3p
- hsa-miR-7-2-3p
- hsa-miR-7110-3p
- hsa-miR-8073
- hsa-miR-892c-5p
- hsa-miR-93-3p
- hsa-miR-93-5p

microRNA set: negative regulation of dendritic spine maintenance (GO:1902951)
